Organism: Caenorhabditis elegans
Source: Gene Ontology annotations
Aspect: cellular component
Evidence codes: IEA electronic annotation

Genes annotated directly (1):
- F38A1.8 (SRP54-type proteins GTP-binding domain-containing protein): part of, IEA

GO term: signal recognition particle receptor complex
A transmembrane heterodimeric protein located in the membrane of the rough endoplasmic reticulum. Both subunits contain GTPase domains with which signal recognition particle interacts. In the presence of GTP and SRP receptor, SRP is released from the ribosome-nascent chain complex.
Identifier: GO:0005785
Synonyms: SR complex
Parent terms: is a membrane protein complex; is a endoplasmic reticulum protein-containing complex; part of rough endoplasmic reticulum membrane
